Organism: Homo sapiens
Source: miEAA, NPInter mature

microRNAs (1):
- hsa-miR-106a-3p

microRNA set: LINC00341
